# epithelium of paramesonephric duct of male

Organism: Mus musculus
Source: Alliance of Genome Resources curated wild-type expression
Aspect: anatomical structure

Genes expressed here (5):
- Lhx1 (LIM homeobox protein 1): (TS21, RNA in situ) PMID:16700072
- Sfrp2 (secreted frizzled-related protein 2): (TS21, RNA in situ) PMID:16700072; (TS22, RNA in situ) PMID:16700072
- Sfrp5 (secreted frizzled-related sequence protein 5): (TS22, RNA in situ) PMID:16700072; (TS21, RNA in situ) PMID:16700072
- Wif1 (Wnt inhibitory factor 1): (TS21, RNA in situ) PMID:24362065
- Wnt7a (WNT family member 7A): (TS21, RNA in situ) PMID:9790192; (TS22, RNA in situ) PMID:9790192

Further genes annotated to more specific terms (7):
Cdkn1a, Igfbp2, Kcnab1, Ltbp1, Nphp1, Npy, Slc27a2

Identifier: EMAPA:35320
Parent terms: is a male reproductive system epithelium; part of paramesonephric duct of male
Child terms with annotated genes: epithelium of rest of paramesonephric duct of male (9)
